Organism: Caenorhabditis elegans
Source: Gene Ontology annotations
Aspect: biological process
Evidence codes: IMP mutant phenotype

Genes annotated directly (3):
- nhl-2 (B box-type domain-containing protein): involved in, IMP PMID:18652816
- ric-8 (Chaperone ric-8;Synembryn;Synembryn-A): involved in, IMP (has input gpa-16) PMID:16162648
- ncl-1 (B box-type domain-containing protein;B-box type zinc finger protein ncl-1;RING-type E3 ubiquitin transferase): involved in, IMP PMID:18652816

Further genes annotated to more specific terms (1):
ham-1

GO term: protein localization to cell cortex
A process in which a protein is transported to, or maintained in, the cell cortex.
Identifier: GO:0072697
Synonyms: protein localisation to cell cortex
Parent terms: is a protein localization to cell periphery
Child terms with annotated genes: protein localization to actomyosin contractile ring (1)
